18668134-SuppTable4
Homo sapiens, Harmonizome dataset GeneSigDB Published Gene Signatures

Study: PMID:18668134
Link: http://genesigdb.org/genesigdb/signaturedetail.jsp?signatureId=18668134-SuppTable4
Set type: PubMedID
Association: gene-PubMedID associations by PubMedID of publication reporting gene signature
Measurement: association by data aggregation

Genes (21):
- HOXA1 (homeobox A1)
- HOXA10 (homeobox A10)
- HOXA11 (homeobox A11)
- HOXA13 (homeobox A13)
- HOXA2 (homeobox A2)
- HOXA3 (homeobox A3)
- HOXA4 (homeobox A4)
- HOXA5 (homeobox A5)
- HOXA7 (homeobox A7)
- HOXA9 (homeobox A9)
- HOXB2 (homeobox B2)
- HOXB3 (homeobox B3)
- HOXB4 (homeobox B4)
- HOXB5 (homeobox B5)
- HOXB6 (homeobox B6)
- HOXB8 (homeobox B8)
- HOXB9 (homeobox B9)
- HOXD13 (homeobox D13)
- HOXD3 (homeobox D3)
- MEIS1 (Meis homeobox 1)
- PBX3 (PBX homeobox 3)
